Wolman Disease with Hypolipoproteinemia and Acanthocytosis
Rattus norvegicus, Rat Genome Database disease ontology annotations

Identifier: DOID:9004186
Parent terms: is a abetalipoproteinemia; is a hypolipoproteinemia; is a Wolman disease
Evidence codes: ISO sequence orthology

Genes annotated directly (1):
- Lipa (lipase A, lysosomal acid type): ISO from ClinVar PMID:11441129
